# vesicle fusion

Organism: Drosophila melanogaster
Source: Gene Ontology annotations
Aspect: biological process
Evidence codes: IBA biological aspect of ancestor; IDA direct assay; ISS sequence or structural similarity

Fusion of the membrane of a transport vesicle with its target membrane.

Genes annotated directly (7):
- Sec22 (Secretory 22): involved in, ISS PMID:15544955
- Vti1a (Vesicle transport through interaction with t-SNAREs 1a): involved in, ISS
- Vamp7 (Vesicle-associated membrane protein 7): involved in, ISS PMID:15544955
- Snap25 (Synaptosomal-associated protein 25kDa): involved in, IDA PMID:20688915
- nSyb (neuronal Synaptobrevin): involved in, IDA PMID:12364587; IDA PMID:20688915; IBA
- Syx1A (Syntaxin 1A): involved in, IDA PMID:20688915; IBA
- Syb (Synaptobrevin): involved in, IDA PMID:12364587; IBA

Genes annotated directly: involved in, IBA (6):
- Syx4 (Syntaxin 4)
- Syx16 (Syntaxin 16)
- Syt4 (Synaptotagmin 4)
- Syx17 (Syntaxin 17)
- Syt7 (Synaptotagmin 7)
- Syx5 (Syntaxin 5)

Genes annotated directly: involved in, ISS; IBA (6):
Syx7, Syx6, Syx8, Gos28, Syx13, Membrin

Further genes annotated to more specific terms (38):
aus, Hsp83, Vps39, dor, comt, Rab7, Vps8, Vps16B, car, Tusp, Yip1d1, p115, Blos1, Rbsn-5, Epg5, Snapin, Snap24, Vps11, Snx6, Bet1, Ykt6, Stip1, Rab5, Vps45, Svip,
alphaSnap, TER94, Atg16, Atg5, Plekhm1, Rab11, lt, Blos2, Vps16A, Arl8, Rab2, CDase, Snap29

Identifier: GO:0006906
Parent terms: is a vesicle organization; is a organelle membrane fusion; part of vesicle-mediated transport
Child terms with annotated genes: endosomal vesicle fusion (12); SNARE complex assembly (1); Golgi vesicle fusion to target membrane (1); vesicle fusion with Golgi apparatus (6); autophagosome-lysosome fusion (12); phagosome-lysosome fusion (5); vesicle fusion to plasma membrane (9); secretory granule-lysosome fusion (8)
